# positive regulation of pyruvate decarboxylation to acetyl-CoA

Organism: Macaca mulatta
Source: Gene Ontology annotations
Aspect: biological process
Evidence codes: IEA electronic annotation

Any process that activates or increases the frequency, rate or extent of the chemical reactions and pathways resulting in the formation of acetyl-CoA from pyruvate. In most organisms, this pathway links glycolysis to the TCA cycle, by a series of three reactions carried out by a multisubunit complex called the 'pyruvate dehydrogenase complex', even though pyruvate dehydrogenase activity describes only one of those reactions.

Genes annotated directly (2):
- PDPR (pyruvate dehydrogenase phosphatase regulatory subunit): involved in, IEA
- PDP1 (pyruvate dehydrogenase phosphatase catalytic subunit 1): involved in, IEA

Identifier: GO:0140176
Parent terms: is a regulation of pyruvate decarboxylation to acetyl-CoA; is a positive regulation of acetyl-CoA biosynthesis
Regulates: positively regulates pyruvate decarboxylation to acetyl-CoA
